BW284c51
Homo sapiens, DSigDB

Evidence: ChEMBL activity

Targets (1):
- EHMT2 (euchromatic histone lysine methyltransferase 2): Potency 15848.9 nM
